abnormal lateral attachment of mitotic spindle microtubules to kinetochore
Schizosaccharomyces pombe, PomBase single-locus phenotype annotations

A cellular process phenotype in which the lateral attachment of sister chromatids to mitotic spindle microtubules is abnormal. Normally, sister chromatids become laterally attached to spindle microtubules as part of mitotic metaphase plate congression. Attachment precedes migration along microtubules towards the spindle equator (metaphase plate).

Identifier: FYPO:0006179
Synonyms: abnormal lateral attachment of mitotic spindle microtubules to kinetochore during vegetative growth; abnormal lateral attachment of spindle microtubules to kinetochore during mitosis
Parent terms: is a abnormal attachment of spindle microtubules to kinetochore

Genes whose perturbation gives this phenotype (1):
- klp5 (kinesin-8 family plus-end directed microtubule motor Klp5): klp5delta (deletion, microscopy) PMID:12426374
